Gene list: cellular protein modification process (GO:0006464)
Species: Caenorhabditis elegans
Database: WormEnrichr library GO Biological Process 2018
Set type: genes annotated to a Gene Ontology biological process

Genes (96):
air-1, air-2, akt-1, akt-2, algn-1, aman-1, aman-2, aman-3, ate-1, atg-18, B0024.15, B0205.4, bre-2, bre-4, bre-5, bus-17, C17B7.5, C24F3.2, C47F8.3, C47F8.5, C47F8.6, cdc-14, cdk-12, cdk-14, cdkl-1,
chk-1, cmk-1, cye-1, daf-18, dkf-2, dyf-18, epg-6, F14B6.4, F14B6.6, F43B10.1, F48F7.3, F52C12.6, famk-1, fem-2, fntb-1, ggtb-1, gsto-1, hsp-90, kin-29, kin-33, kin-34, ksr-1, ksr-2, let-268, let-363,
mak-1, max-2, mlk-1, mlt-7, mom-1, mom-4, nimk-1, nsy-1, oga-1, ogt-1, otpl-2, par-1, par-4, pct-1, pdi-1, pdi-2, pdi-3, pek-1, pigt-1, pmk-1, R04A9.7, R04B3.2, R12E2.13, sek-1, sel-5,
sgk-1, soc-2, spk-1, sqv-2, svh-2, T09E11.10, T09F5.1, T15D6.5, tax-6, tlk-1, txt-11, ubl-5, unc-82, vps-15, vps-34, W04G5.4, W04G5.5, Y43D4A.6, Y48E1B.3, ZK524.4, zyg-8
